# PMC3573729-nl3042917 Si 005.xlsx-OWY Overlap With ANOVA-ORKIN E2F4 E2F4

Organism: Homo sapiens
Source: Enrichr library Rummagene transcription factors
Set type: gene sets mined from supplementary tables of open-access papers
Resource: https://rummagene.com/

Genes (145):
- TPR (translocated promoter region, nuclear basket protein)
- KCNAB2 (potassium voltage-gated channel subfamily A regulatory beta subunit 2)
- MYLIP (myosin regulatory light chain interacting protein)
- IFT81 (intraflagellar transport 81)
- FHOD1 (formin homology 2 domain containing 1)
- NOL10 (nucleolar protein 10)
- EVC (EvC ciliary complex subunit 1)
- CEP19 (centrosomal protein 19)
- CDKAL1 (CDKAL1 threonylcarbamoyladenosine tRNA methylthiotransferase)
- GART (phosphoribosylglycinamide formyltransferase, phosphoribosylglycinamide synthetase, phosphoribosylaminoimidazole synthetase)
- SFXN5 (sideroflexin 5)
- ADPGK (ADP dependent glucokinase)
- CCDC127 (coiled-coil domain containing 127)
- ODF2 (outer dense fiber of sperm tails 2)
- FTH1 (ferritin heavy chain 1)
- LRRC56 (leucine rich repeat containing 56)
- SLC30A7 (solute carrier family 30 member 7)
- PTCD1 (pentatricopeptide repeat domain 1)
- KHDRBS3 (KH RNA binding domain containing, signal transduction associated 3)
- BORCS6 (BLOC-1 related complex subunit 6)
- NDUFAF7 (NADH:ubiquinone oxidoreductase complex assembly factor 7)
- MTCH1 (mitochondrial carrier 1)
- AACS (acetoacetyl-CoA synthetase)
- KIAA0319L (KIAA0319 like)
- FRAS1 (Fraser extracellular matrix complex subunit 1)
- TPP2 (tripeptidyl peptidase 2)
- UHRF1 (ubiquitin like with PHD and ring finger domains 1)
- RPS20 (ribosomal protein S20)
- TGFB1 (transforming growth factor beta 1)
- RASGRP1 (RAS guanyl releasing protein 1)
- MTHFD1 (methylenetetrahydrofolate dehydrogenase, cyclohydrolase and formyltetrahydrofolate synthetase 1)
- RAB27A (RAB27A, member RAS oncogene family)
- SDC1 (syndecan 1)
- CYP51A1 (cytochrome P450 family 51 subfamily A member 1)
- RAB11B (RAB11B, member RAS oncogene family)
- ARRDC4 (arrestin domain containing 4)
- CFDP1 (chromatin remodeling protein CFDP1)
- ZIK1 (zinc finger protein interacting with K protein 1)
- HSPA2 (heat shock protein family A (Hsp70) member 2)
- ITPR3 (inositol 1,4,5-trisphosphate receptor type 3)
- GATAD2A (GATA zinc finger domain containing 2A)
- BRD3 (bromodomain containing 3)
- TBX20 (T-box transcription factor 20)
- ACTB (actin beta)
- SMAD7 (SMAD family member 7)
- ZNF526 (zinc finger protein 526)
- INPPL1 (inositol polyphosphate phosphatase like 1)
- KSR1 (kinase suppressor of ras 1)
- MAP3K3 (mitogen-activated protein kinase kinase kinase 3)
- FTSJ3 (FtsJ RNA 2'-O-methyltransferase 3)
- GPR135 (G protein-coupled receptor 135)
- TRIM33 (tripartite motif containing 33)
- ANK2 (ankyrin 2)
- NANP (N-acetylneuraminic acid phosphatase)
- CEP78 (centrosomal protein 78)
- DGKZ (diacylglycerol kinase zeta)
- WNK1 (WNK lysine deficient protein kinase 1)
- RNASEH2A (ribonuclease H2 subunit A)
- AMPD2 (adenosine monophosphate deaminase 2)
- MAN2C1 (mannosidase alpha class 2C member 1)
- ALDH3A2 (aldehyde dehydrogenase 3 family member A2)
- PSAP (prosaposin)
- LYZL4 (lysozyme like 4)
- RBKS (ribokinase)
- SS18 (SS18 subunit of BAF chromatin remodeling complex)
- VAMP1 (vesicle associated membrane protein 1)
- TKT (transketolase)
- RASSF1 (Ras association domain family member 1)
- MYH9 (myosin heavy chain 9)
- DCLRE1A (DNA cross-link repair 1A)
- ARRB2 (arrestin beta 2)
- RAB30 (RAB30, member RAS oncogene family)
- SLC40A1 (solute carrier family 40 member 1)
- SPRED2 (sprouty related EVH1 domain containing 2)
- ADCY3 (adenylate cyclase 3)
- MLLT6 (MLLT6, PHD finger containing)
- CDK5RAP2 (CDK5 regulatory subunit associated protein 2)
- AMT (aminomethyltransferase)
- ZDHHC17 (zDHHC palmitoyltransferase 17)
- ZNF106 (zinc finger protein 106)
- PPIL2 (peptidylprolyl isomerase like 2)
- CALR3 (calreticulin 3)
- RPP38 (ribonuclease P/MRP subunit p38)
- ZMYND12 (zinc finger MYND-type containing 12)
- ALAD (aminolevulinate dehydratase)
- SLC39A4 (solute carrier family 39 member 4)
- BUB1 (BUB1 mitotic checkpoint serine/threonine kinase)
- R3HCC1L (R3H domain and coiled-coil containing 1 like)
- WT1 (WT1 transcription factor)
- KDM8 (lysine demethylase 8 (putative))
- SASH1 (SAM and SH3 domain containing 1)
- ATP1A1 (ATPase Na+/K+ transporting subunit alpha 1)
- YJU2B (YJU2 splicing factor homolog B)
- INSIG1 (insulin induced gene 1)
- SMC6 (structural maintenance of chromosomes 6)
- HYAL2 (hyaluronidase 2)
- TPCN1 (two pore segment channel 1)
- PIGL (phosphatidylinositol glycan anchor biosynthesis class L)
- ANKRD49 (ankyrin repeat domain 49)
- ACRBP (acrosin binding protein)
- TMC8 (transmembrane channel like 8)
- CDIN1 (CDAN1 interacting nuclease 1)
- NHERF1 (NHERF family PDZ scaffold protein 1)
- CDC25B (cell division cycle 25B)
- HNRNPDL (heterogeneous nuclear ribonucleoprotein D like)
- SHCBP1 (SHC binding and spindle associated 1)
- MEIS1 (Meis homeobox 1)
- CMTR1 (cap methyltransferase 1)
- SF3B1 (splicing factor 3b subunit 1)
- DDX42 (DEAD-box helicase 42)
- ZDHHC6 (zDHHC palmitoyltransferase 6)
- HCFC1 (host cell factor C1)
- FUBP1 (far upstream element binding protein 1)
- ADAMTSL4 (ADAMTS like 4)
- DUSP6 (dual specificity phosphatase 6)
- CSTF2 (cleavage stimulation factor subunit 2)
- THOC6 (THO complex subunit 6)
- CCDC86 (coiled-coil domain containing 86)
- SLC6A9 (solute carrier family 6 member 9)
- CEBPA (CCAAT enhancer binding protein alpha)
- TNFSF9 (TNF superfamily member 9)
- LRRC8C (leucine rich repeat containing 8 VRAC subunit C)
- ELMOD2 (ELMO domain containing 2)
- PCLAF (PCNA clamp associated factor)
- RECQL5 (RecQ like helicase 5)
- USP49 (ubiquitin specific peptidase 49)
- CKLF (chemokine like factor)
- RPN2 (ribophorin II)
- SUGT1 (SGT1 assembly cochaperone of MIS12 kinetochore complex)
- TRPS1 (transcriptional repressor GATA binding 1)
- CCNL1 (cyclin L1)
- RCBTB2 (RCC1 and BTB domain containing protein 2)
- SORBS1 (sorbin and SH3 domain containing 1)
- SLC6A6 (solute carrier family 6 member 6)
- ZC3HAV1 (zinc finger CCCH-type containing, antiviral 1)
- RAD9A (RAD9 checkpoint clamp component A)
- SLC44A3 (solute carrier family 44 member 3)
- GGA2 (golgi associated, gamma adaptin ear containing, ARF binding protein 2)
- ARHGAP4 (Rho GTPase activating protein 4)
- CTBP2 (C-terminal binding protein 2)
- CDK5RAP3 (CDK5 regulatory subunit associated protein 3)
- NKTR (natural killer cell triggering receptor)
- P4HB (prolyl 4-hydroxylase subunit beta)
- SPIDR (scaffold protein involved in DNA repair)
- RRS1 (regulator of ribosome synthesis 1)

Study: PMC3573729
